Organism: Xenopus tropicalis
Source: Gene Ontology annotations
Aspect: biological process
Evidence codes: IBA biological aspect of ancestor; IEA electronic annotation

Genes annotated directly (2):
- rbp1 (retinol binding protein 1): acts upstream of or within, IEA
- lrat (lecithin retinol acyltransferase): involved in, IBA

GO term: vitamin A metabolic process
The chemical reactions and pathways involving any of the vitamin A compounds, retinol, retinal (retinaldehyde) and retinoic acid, all of which are derivatives of beta-carotene.
Identifier: GO:0006776
Synonyms: vitamin A metabolism
Parent terms: is a retinoid metabolic process
